mmu-miR-3073a-5p
Mus musculus, Enrichr library miRTarBase 2017

Set type: experimentally supported targets of a microRNA
Resource: http://mirtarbase.mbc.nctu.edu.tw/

Genes (14):
Amy2b, Cln8, Colec12, CXORF38, Kif21b, Lats1, Luzp2, Nucleolin, Rad51d, Rhpn2, Slc7a14, Terf2ip, Tyw2, Utp23
